# cell migration involved in kidney development

Organism: Macaca mulatta
Source: Gene Ontology annotations
Aspect: biological process
Evidence codes: IEA electronic annotation

The orderly movement of a cell from one site to another that will contribute to the progression of the kidney over time, from its formation to the mature organ.

Genes annotated directly (1):
- VANGL2 (VANGL planar cell polarity protein 2): involved in, IEA

Identifier: GO:0035787
Parent terms: is a cell migration; part of kidney development
